Organism: Gallus gallus
Source: Gene Ontology annotations
Aspect: biological process
Evidence codes: IBA biological aspect of ancestor; IDA direct assay; IEA electronic annotation; ISS sequence or structural similarity

Genes annotated directly (4):
- DNA2: involved in, IEA; ISS
- RECQL5 (RecQ like helicase 5): involved in, IBA; IEA
- RPA1: involved in, IEA; IBA; ISS
- TOP2A (topoisomerase (DNA) II alpha): involved in, IDA PMID:11453553; IDA PMID:3025219

Genes annotated directly: involved in, IEA (51):
A0A8V0YHG7, SPATA5, POLA2, NFIX, POLG, HELB, POLD4, KIN, ORC6, SLX4, MCM6, POLA1, DONSON, POLQ, RFC1, MCM3, SSBP1, POLE2, RFC4, MCM5, RFC2, RPA3, ORC5, TWNK, POLD1,
GINS1, ORC2, POLE, UPF1, ORC3, MCM10, RFC5, RTEL1, MCM4, CINP, TYMS, POLN, GMNC, GINS3, POLD3, C23H1ORF109, NFIB, WRNIP1, RFC3, POLD2, GINS2, NFIA, SHMT1, ORC4, SPATA5L1,
MCM2

Genes annotated directly: involved in, IEA; IBA (5):
- BLM (Bloom syndrome RecQ like helicase)
- LOC101748706 (ATP-dependent DNA helicase Q4-like)
- RPA2
- TICRR
- WRN (Werner syndrome RecQ like helicase)

Genes annotated directly: involved in, IBA (4):
- FEN1 (flap structure-specific endonuclease 1)
- RECQL (RecQ like helicase)
- TOP1 (DNA topoisomerase I)
- TOP1MT (DNA topoisomerase I mitochondrial)

Further genes annotated to more specific terms (73):
AKTIP, ATAD5, ATRX, BOD1L1, BRCA1, BRCA2, CC2D1B, CDC45, CDC6, CDK9, CDT1, CENPS, CENPX, CHRAC1, DDX11, DTL, EME1, EME2, ETAA1, EXD2, EXO1, FANCM, FBXO18, GEN1, LIG1,
LIG3, MAD2L2, MCM9, MCMBP, MGME1, MMS22L, MRE11, MSH2, NBN, NOC3L, NUCKS1, PARP1, PCLAF, PCNA, POLE3, POLE4, POLG2, POLH, POLK, PPP1R36, PRIM1, PRIM2, PRIMPOL, RAD18, RAD50,
RAD51, RBBP8, REV1, REV3L, RFWD3, RNASEH1, RRM1, RRM2B, SAMHD1, SMARCAL1, SPRTN, TIMELESS, TIPIN, TK1, TOPBP1, TRAIP, UBE2B, UBE2V1, UBE2V2, WDHD1, XRCC3, ZPR1, ZRANB3

GO term: DNA replication
The cellular metabolic process in which a cell duplicates one or more molecules of DNA. DNA replication begins when specific sequences, known as origins of replication, are recognized and bound by the origin recognition complex, and ends when the original DNA molecule has been completely duplicated and the copies topologically separated. The unit of replication usually corresponds to the genome of the cell, an organelle, or a virus. The template for replication can either be an existing DNA molecule or RNA.
Identifier: GO:0006260
Parent terms: is a DNA metabolic process
Child terms with annotated genes: DNA-templated DNA replication (95); DNA damage tolerance (22); DNA replication, removal of RNA primer (3); DNA synthesis involved in DNA replication (16)
